Organism: Mus musculus
Source: miEAA, miRPathDB GO Biological process mature

microRNAs (6):
mmu-miR-448-3p, mmu-miR-615-5p, mmu-miR-141-3p, mmu-miR-669i, mmu-miR-200a-3p, mmu-miR-669j

microRNA set: vacuolar transport
